# COQ7

Organism: Homo sapiens
Source: miEAA, NPInter mature

microRNAs (33):
- hsa-miR-148b-3p
- hsa-miR-516a-3p
- hsa-miR-106a-3p
- hsa-miR-93-3p
- hsa-miR-875-3p
- hsa-miR-1182
- hsa-miR-2117
- hsa-miR-4279
- hsa-miR-520h
- hsa-miR-342-3p
- hsa-miR-30c-1-3p
- hsa-miR-20b-3p
- hsa-miR-106b-3p
- hsa-miR-520g-3p
- hsa-miR-1255a
- hsa-miR-545-3p
- hsa-miR-4318
- hsa-miR-512-3p
- hsa-miR-202-3p
- hsa-miR-526b-3p
- hsa-miR-1255b-5p
- hsa-miR-519d-3p
- hsa-miR-182-3p
- hsa-miR-890
- hsa-miR-17-3p
- hsa-miR-29a-3p
- hsa-miR-516b-3p
- hsa-miR-374a-3p
- hsa-miR-629-3p
- hsa-miR-548s
- hsa-miR-135a-5p
- hsa-miR-20a-3p
- hsa-miR-216a-3p
